GO term: RNA polymerase I core factor complex
Species: Schizosaccharomyces pombe
Database: Gene Ontology annotations
Description: A RNA polymerase I-specific transcription factor complex that is required for the transcription of rDNA by RNA polymerase I. In yeast the complex consists of Rrn6p, Rrn7p, and Rrn11p.
Identifier: GO:0070860
Parent terms: is a RNA polymerase I transcription regulator complex
Aspect: cellular component
Evidence codes: IBA biological aspect of ancestor; IEA electronic annotation

Genes annotated directly (3):
- rrn11 (RNA polymerase I transcription factor subunit Rrn11): part of, IBA
- rrn6 (RNA polymerase I transcription factor subunit Rrn6): part of, IBA
- rrn7 (RNA polymerase I general transcription initiation factor subunit Rrn7): part of, IEA; IBA
